Organism: Homo sapiens
Source: ChEA3, ENCODE ChIP-seq library
Content: genes bound by the factor in one ENCODE ChIP-seq experiment

Putative targets (1004):
FAM168A, MCCC2, PLEKHG7, BHLHE40, KDELR2, PSMC4, MRPL16, EEF1A2, NEUROD4, NAF1, MRPS23, EDARADD, PPP1CC, EXOSC1, ZNF35, KDM1A, AP3M1, MAML3, VPS13C, ARHGAP1, AFMID, SNRPG, IK, ECH1, AHSA1,
AATF, PARP1, TMEM106C, DDHD2, FOXP2, LNX1, AHNAK, SYNJ2BP-COX16, RBM8A, BANF1, USP3, STC1, LRRFIP2, CD82, RPL37A, ZNF750, PCYT1A, MED23, RGS16, NOC3L, NCBP2, RPLP1, HBS1L, TFAP2C, DYNC2H1,
EFCAB14, JPH2, KCNH1, GRHL1, RAB27B, PLA2R1, HAL, VPS11, ALG10B, DHX8, HSPA13, LRRC14, SIRT6, KHDC4, IRF2BPL, SLC25A32, PCGF1, BARX2, PERP, SH3RF2, H2BC7, TRIP4, RDH16, JPX, ZNF665,
BIRC2, ARV1, NUPR1, DLGAP1-AS1, BANP, MRPS18A, ANGPT1, ALAD, EPOR, ADK, NUF2, ARL6IP1, PALMD, ATG4C, CD2BP2, SAMSN1, VPS29, RPS20, NBR2, METTL1, COX16, ASF1A, PLA2G4F, ECI1, SLC25A30,
PTGES3, USP32, PSMD3, CPEB3, ANKRD40, KIAA1191, SLC1A5, HNRNPA0, NDUFA12, DNAJC13, MARCHF5, LPP-AS2, ITSN1, ABCA17P, SNRPB, RBM27, TIMM8B, EPS8, ALG3, EIF2AK3, DGUOK, CYB561, ATP2A2, H4C8, APBB2,
SNHG11, LYN, PAIP2B, MED22, ZNF737, PDE4D, HTR3B, CNOT8, PA2G4, ZDHHC16, SYP, SACK1A, TPH2, ZNF414, SEC31A, EPRS1, TRAPPC6B, BMP4, ZNF419, MEIS2, NIPAL2, ACTN1, RAD9B, FPR3, ATG12,
FGF12, RUBCN, FCF1, LARS2, BAMBI, FUNDC1, MSX2, SNRPD1, POLR3A, RARS1, NUP107, ZNF669, HCAR1, FAM162A, NPM1, EP400, U2SURP, DCP1A, OGT, DDX49, BBS1, CDK12, FAM186A, UIMC1, STX16,
POLR1F, TMEM40, ZNF91, OLMALINC, PEX3, LRIG3, GORAB, FNDC3B, SCFD1, TCEA1, ELMOD2, SYNJ2BP, SMAD5, STS, CT62, FAM32A, CYB5D1, CALM2, NSUN3, UCA1, LRSAM1, PIGM, XRRA1, RNF34, KPNA6,
KMT2E, CCNG2, DDX20, PIP, RPS6, LARS1, TMEM109, TNFRSF21, MDM4, MAP4K5, SLC11A2, DNAH14, SNORA11B, RNF39, ALDH3A2, NEK1, TOP3B, TMEM79, PFDN4, TPD52L2, WDR55, STYXL1, OTUD7B, GIN1, HSPE1,
COPS4, UPF3B, INTS12, ATF1, CDH10, PSMC6, SLC30A6, MAP1LC3B, RPL23, XPO1, LINC00467, STX18-AS1, KLHL24, MIR1538, GSTCD, SVIP, SPAG1, TBC1D19, KLHDC7A, SUV39H1, SEMA6A, GPR107, FTCDNL1, SETD7, ACY3,
H4C4, MBLAC2, TUT1, RPL35A, COX7C, PFDN1, LSM14A, UFL1, PTEN, LARP1, PPAN-P2RY11, H4C3, PTGR2, TCF7L2, UQCRQ, UBQLN2, KRT18, TSPYL4, NUDT9, ESRP2, KCNC3, PRDM10, ID2, SCYL3, NDST4,
GEM, RAB2B, DRAM1, NCOA4, MGP, IGFBP5, KLLN, ETNK1, FRS2, RCAN3, BCAR3, AGR2, PMVK, ORMDL3, ACP6, ITGB1, MIR3678, POR, TMEM161B, ANG, CASC3, PRPSAP2, GPR39, HMGB2, MTR,
ZFC3H1, NOTCH2NLA, ZNF112, COQ7, LIN7C, TLE3, ATP6V0E1, EIF2D, LIMA1, BSG, ECE2, PLA2G7, TSLIG1, ZNF99, KRT23, IER3, KANSL3, MIS18BP1, SHPK, VPS13D, GOSR2, ZCCHC4, SDCBP, KRT8, NANP,
TAOK3, PEX16, TM4SF1, TMPRSS11F, SNRPD2, PYROXD2, DDOST, SLC4A7, ETFA, BRINP3, NUBPL, JUN, AREL1, JRK, PRKAG1, RERG, CLPB, SULT2B1, FDFT1, DEFB132, C2CD5, KLC2, SPATA24, PSPH, ZNF766,
PUF60, TK1, CLDN8, RPL37, NDC1, GARS1, EMC3, ZNF764, CLU, MRE11, SAMD12, CSTF3, DDIT3, SMG5, RAPGEF3, CDC42EP4, ARHGAP40, H2AC6, TTC5, SLAIN2, PLOD2, EIF2B1, IKZF2, GASK1A, SLC38A2,
THAP2, BCAS4, NMD3, PLAC1, COMMD2, ZNF354A, ITPRIPL2, DTWD1, HAX1, CD63, H4C1, IL6ST, POLR2H, NDUFA2, SRP54, NECTIN4, PLAAT3, AP3S1, PLD1, FAM120AOS, NDUFB5, MAPK14, EIF1AD, GABPB2, LAD1,
ZNF526, ZNF708, CCM2, PRKAB2, OXTR, PDCD4, ZBTB26, SELENOP, CAST, EI24, ERGIC2, TFF1, LRTOMT, CUEDC1, ZER1, DLST, SYDE2, OSBPL6, NUDT3, CCN2, H1-10, MTREX, TRPV3, AP4E1, UTP3,
TAL2, KLC1, FDPS, RNF149, ZNF441, TOR1AIP1, MIR1915, DTNB, GABPB1-IT1, PIH1D1, PHTF2, PPP6C, ENTPD3-AS1, MYL6B, POLE3, SELENOT, ZNF675, ACOX3, USP15, ZNHIT6, SLC30A4, TRAM1, CREG1, SLITRK6, BAG3,
PLEKHA8, IGSF3, COX18, PLPP5, KLF10, SC5D, PDCD10, CASZ1, RAB20, MAPK1IP1L, PCF11, GMPS, CYP1A2, BEND3, KBTBD4, TCF12, AASDHPPT, NSUN6, KCTD5, ATP5MC1, SUGT1, MIR4469, INTS1, NFX1, INTS4,
KCTD3, SLC39A11, FAM117A, SSBP1, BLOC1S5, ZNHIT2, MRPS14, USP25, ZNF26, MFAP3, LINC00339, CDKN2B, SPRY1, TPD52, PICALM, TEN1-CDK3, CDK16, ZCCHC8, KIFBP, DUSP5, IFT46, ATF6, MORC3, PPCDC, CDK17,
NDUFAF1, GCOM1, SDC2, XRCC4, ARL13B, IFT80, SSH3, HSPA1L, FAM131A, ZNF92, DHRS1, BTRC, VIPR1, TOB2, DLG1, NCOA3, HSD17B1, MTERF3, G3BP2, PCNX1, GATAD1, MUS81, ZNF616, TMED2, CITED2,
RNF19A, ABCA15P, ACTR1A, TOP3A, BTG2, ZFAND1, CCNG1, ALKBH1, PPM1D, BCL7A, RAB39A, POLR3G, WWOX, NDUFS3, DHX29, CASP7, SRD5A3, ATF7, ABHD5, ZFYVE1, GTF2H3, BMPR1A, TAF2, EIF1B-AS1, CWF19L2,
TBX3, OXSR1, PIP4K2B, OS9, RC3H2, NFIA, METTL15, ACAD10, PIGG, SLC25A36, ZNF253, MPP7, MNAT1, H2AC20, PCDHGB1, GSTA4, SGMS2, ESF1, TFEC, MIR4519, ZNF48, ZBTB41, ZMIZ1, ZNF202, HUS1,
RAF1, CDC73, TTC14, COPZ1, ZG16B, CTCF, IL18, ZNF729, ATIC, SIAH2, STAT1, SNTB2, ATR, ZNF331, FADD, FUNDC2, LMCD1, ID1, HSPB1, ZNF670, SRSF1, SMG7-AS1, DNAJC25-GNG10, POLR3E, RCAN3AS,
H4C2, USP30, PAWR, SYNRG, RNF7, TACO1, DSTN, BLVRB, LARP4, ARNT, HPS5, IDE, H1-10-AS1, ZFYVE26, YBX1, CYB5R4, TATDN3, KMT2E-AS1, YLPM1, TRIL, CTNNB1, ZC3H14, CYBRD1, SDHD, OAT,
TIMM9, SNX19, RBM47, ANXA9, EFNA1, YBEY, ARB2A, TARS2, RGS20, FBXO31, NUMA1, CREB3L3, SCFD2, ZNF582, PAFAH2, RGPD8, NOP14, ARHGDIB, UCHL5, STX16-NPEPL1, DPAGT1, CYP4Z2P, EIF5B, SCOC, MAD1L1,
SRP9, SRGAP1, MRPS35, S100A16, CD46, RND3, DHRS7B, GRHL3, MSANTD4, RPL27, RAD23A, SRFBP1, CALM1, ANXA2, IFT38, RPL18, CBLL1, WDFY1, BRCA1, ADAT2, NUFIP2, ANKRD46, SLC45A4, IVL, PSMD7,
ZNF292, ABHD13, CCN1, RECQL4, GNPDA2, AQR, WDR25, SREK1, DRC9, EXOSC2, SNRNP70, ATP13A3, TAMM41, NOL7, ZNF485, TEFM, DSCAM-AS1, RNF144B, EEF2K, METTL16, LATS1, MRPL24, POGLUT3, ANKRD22, DRC4,
ZFAND4, TXNIP, ERAP2, KIF21A, ARHGAP5-AS1, TEN1, DOP1B, CENPO, DDX18, HIBADH, PIGT, SNORD74, PRPF38B, RHOBTB3, MDH2, DARS2, PTP4A1, VTCN1, LIG4, RAP2B, LRIF1, ZNF443, CCDC122, RNF168, COXFA4,
MKRN2, ABT1, DUSP1, PCYOX1, NSFL1C, SPRYD4, RDX, BRAP, SEPTIN7, SPHK2, VSIG10, RGS5, PYCR2, USO1, GMFB, SAE1, RAD52, SNHG8, RPL19, STX18, USP22, MRPL58, PIGP, MIR3193, ARFGEF3,
PSME4, ABCF3, H4C5, PPP1R15B, TMEM184A, TRPS1, SCGB1D2, ATP5IF1, SEPHS2, ABCC11, COMMD1, ERCC6, CCT6A, TMEM167A, RPS7, PRRC2C, BRWD1, CYB5B, MYORG, OSGEPL1, CHPT1, H3C2, RASEF, RPAP1, SLX9,
SPDEF, PRSS22, KRTAP3-3, ZNF670-ZNF695, RABEPK, TMEM87B, NDUFAF4, MTRF1L, SMUG1, INTS5, ZNF24, POLR1H, HOXC10, ZW10, RNF43, ZNF684, ADGRV1, GTF2H1, PEBP1, FAM43A, PRCC, HSPH1, GNB1L, NELFB, FBXO32,
EFCAB6, PHKG1, BLNK, TACSTD2, UTP25, EHHADH, NT5DC3, SIRT4, ESYT1, ENC1, NOP58, SNX18, ZNF410, SPTLC3, ZKSCAN8, EIF2AK1, LINC00161, IGHMBP2, CPOX, CLDN4, FAS, RBM39, PLEKHM3, FAHD1, CMPK2,
TTC39C, PATJ, DTNA, FNTA, ZMAT4, FRYL, ZNF107, EVPL, EIF1B, ARL14, FSIP1, TRIB1, HPD, VTRNA1-2, RBPJ, STAT6, NFKBIA, CLUHP3, TSLIG3B, SMARCA5, H2BC9, ARIH1, SRRM3, CCAR2, ATAD2B,
REXO2, MRPL1, LMLN, CHMP6, KLF6, SMAGP, SERTAD4, C1QTNF6, MYZAP, NSUN5, ZMYND8, RIPK2, ANKMY2, IER5, ARHGAP18, REPS1, ZNF141, TIPARP, EXOG, PDCD6, TARS1, PPAN, RRS1, ERMP1, GK5,
CA12, CSTF1, CLDN1, HSPA9, RFESD, BST2, HMOX2, ACSF3, KMT5C, CDH1, NCSTN, FBXO43, ZNF43, METTL13, HSPE1-MOB4, RBM45, SNX13, SNRPE, CSE1L, METTL2A, PNN, SLC40A1, SMC4, RPN2, DNAJC25,
TMEM185B, PHOSPHO2, RPL35, SNHG7, KRT19, RAB17, NFAT5, EPN3, PTRHD1, NCKIPSD, CEP63, TDG, ULK4, MRPL21, KRR1, BZW2, SNRPB2, MIR4736, PYROXD1, SRP72, DENR, PBLD, NADK2, TBX2, CNOT2,
WEE1, STX19, XTBD1, MIR3175, TOPORS, PHLDA1, ANKRD49, PIK3IP1, MDM2, RPS11, FOS, BLOC1S5-TXNDC5, TAB3, DBI, DCAF10, HEBP2, ETFDH, FAM114A2, BCAS1, NPLOC4, BDNF-AS, COASY, TDRD7, RFC1, GAS5,
UBTD1, PPM1L, CTNND1, EXPH5, KBTBD3, RPL7A, CFL1, HSPA4, BPNT1, HAGH, ACTA2, CILK1, VPS37D, SEC62, KCNJ13, BNIPL, ASB6, TM9SF4, ZNF799, HELB, SLIRP, LMBR1L, NSL1, RPL12, H3-3B,
RPS24, VRK2, SH3GLB1, TP53BP1, KDM5B, SRP68, DNAJC19, NSRP1, NR2F2, SNW1, ATPSCKMT, INTS10, ZNF85, PPP1R15A, CNP, CAPN8, REEP5, TBC1D12, DCUN1D5, LYSMD3, GFM1, RBM12B, ACP2, PHKG2, MIR3655,
PSAP, ZNF268, CD55, TMX4

Experiment (factor, cell type, genome): GATA3 T47D HG19
